protein retention in ER lumen
Rattus norvegicus, Gene Ontology annotations

The retention in the endoplasmic reticulum (ER) lumen of soluble resident proteins. Sorting receptors retrieve proteins with ER localization signals, such as KDEL and HDEL sequences or some transmembrane domains, that have escaped to the cis-Golgi network and return them to the ER. Abnormally folded proteins and unassembled subunits are also selectively retained in the ER.

Identifier: GO:0006621
Parent terms: is a maintenance of protein localization in endoplasmic reticulum
Aspect: biological process
Evidence codes: IBA biological aspect of ancestor; IEA electronic annotation; IMP mutant phenotype; ISO sequence orthology; ISS sequence or structural similarity

Genes annotated directly (7):
- Kdelr3 (KDEL endoplasmic reticulum protein retention receptor 3): involved in, IEA; IBA
- Kdelr2 (KDEL endoplasmic reticulum protein retention receptor 2): involved in, IEA; IBA
- Erlec1 (endoplasmic reticulum lectin 1): involved in, IBA
- Os9 (OS9, endoplasmic reticulum lectin): involved in, ISS; IBA; IEA; ISO
- Kdelr1 (KDEL endoplasmic reticulum protein retention receptor 1): involved in, IEA; IBA
- Grik5 (glutamate ionotropic receptor kainate type subunit 5): involved in, IMP PMID:12878702
- Rer1 (retention in endoplasmic reticulum sorting receptor 1): involved in, IBA
